Organism: Homo sapiens
Source: Harmonizome dataset HMDB Metabolites of Enzymes
Set type: metabolite
Association: protein-metabolite associations by manual literature curation
Measurement: association by literature curation

Genes (34):
APOA1 APOA4 APOA5 APOB APOC3 APOE CD36 CEL CES1 CETP CPT1A CPT1B CPT2 DGAT1 DGAT2 LIPA LIPC LIPE LIPF LIPG LPL MGLL MOGAT1 MOGAT2 MOGAT3
MTTP P4HB PLB1 PNLIP PNLIPRP1 PNLIPRP2 PNPLA3 PNPLA4 SLC27A1

Set: TG(20:1(11Z)/22:1(13Z)/18:4(6Z,9Z,12Z,15Z))
Link: http://www.hmdb.ca/metabolites/HMDB50560
